# plastid fission

Organism: Arabidopsis thaliana
Source: Gene Ontology annotations
Aspect: biological process
Evidence codes: IMP mutant phenotype

The creation of two or more plastids by division of one plastid. A plastid is any member of a family of organelles found in the cytoplasm of plants and some protists, which are membrane-bounded and contain DNA.

Genes annotated directly (4):
- FtsHi1 (FtsH extracellular protease family): involved in, IMP PMID:10417716
- PARC6 (plastid division protein): acts upstream of or within, IMP PMID:12897262
- FTSZ1-1 (homolog of bacterial cytokinesis Z-ring protein FTSZ 1-1): acts upstream of or within, IMP PMID:17468127
- CRL (crumpled leaf): acts upstream of or within, IMP PMID:15086805

Further genes annotated to more specific terms (20):
- PDV2 (plastid division2)
- ADT2 (arogenate dehydratase 2)
- MSL2 (MSCS-like 2)
- YLMG2 (YGGT family protein)
- MCD1 (multiple chloroplast division site 1)
- MSL3 (MSCS-like 3)
- MIND (septum site-determining protein (MIND))
- SULA (NAD(P)-binding Rossmann-fold superfamily protein)
- FTSZ2-1 (Tubulin/FtsZ family protein)
- ARC3 (GTP binding protein)
- MINE1 (homologue of bacterial MinE 1)
- YLMG1-1 (YGGT family protein)
- AT3G29185 (glutamate NMDA receptor subunit epsilon-1, putative (DUF3598))
- PDV1 (plastid division1)
- ARC6 (Chaperone DnaJ-domain superfamily protein)
- MURE (ALBINO OR PALE-GREEN 13)
- YLMG1-2 (YGGT family protein)
- FTSZ2-2 (Tubulin/FtsZ family protein)
- ARC5 (P-loop containing nucleoside triphosphate hydrolases superfamily protein)
- KASI (3-ketoacyl-acyl carrier protein synthase I)

Identifier: GO:0043572
Parent terms: is a organelle fission
Child terms with annotated genes: chloroplast fission (24)
